RGPD5
Homo sapiens, miEAA, miRTarBase mature

microRNAs (2):
hsa-miR-15a-5p, hsa-miR-93-3p
